Gene set: aminoacyl-tRNA ligase activity (GO:0004812)
Species: Drosophila melanogaster
Database: FlyEnrichr library GO Molecular Function 2018
Set type: genes annotated to a Gene Ontology molecular function

Genes (38):
- AlaRS (Alanyl-tRNA synthetase)
- AlaRS-m (Alanyl-tRNA synthetase, mitochondrial)
- alpha-PheRS (Phenylalanyl-tRNA synthetase, alpha-subunit)
- ArgRS (Arginyl-tRNA synthetase)
- ArgRS-m (Arginyl-tRNA synthetase, mitochondrial)
- AsnRS (Asparaginyl-tRNA synthetase)
- AsnRS-m (Asparaginyl-tRNA synthetase, mitochondrial)
- AspRS (Aspartyl-tRNA synthetase)
- AspRS-m (Aspartyl-tRNA synthetase, mitochondrial)
- beta-PheRS (Phenylalanyl-tRNA synthetase, beta-subunit)
- CysRS (Cysteinyl-tRNA synthetase)
- CysRS-m (Cysteinyl-tRNA synthetase, mitochondrial)
- GlnRS (Glutaminyl-tRNA synthetase)
- GluProRS (Glutamyl-prolyl-tRNA synthetase)
- GluRS-m (Glutamyl-tRNA synthetase, mitochondrial)
- GlyRS (Glycyl-tRNA synthetase)
- HisRS (Histidyl-tRNA synthetase)
- IleRS (Isoleucyl-tRNA synthetase)
- IleRS-m (Isoleucyl-tRNA synthetase, mitochondrial)
- LeuRS (Leucyl-tRNA synthetase)
- LeuRS-m (Leucyl-tRNA synthetase, mitochondrial)
- LysRS (Lysyl-tRNA synthetase)
- MetRS (Methionyl-tRNA synthetase)
- MetRS-m (Methionyl-tRNA synthetase, mitochondrial)
- mRpL39 (mitochondrial ribosomal protein L39)
- PheRS-m (Phenylalanyl-tRNA synthetase, mitochondrial)
- PolG2 (DNA polymerase gamma subunit 2)
- ProRS-m (Prolyl-tRNA synthetase, mitochondrial)
- SerRS (Seryl-tRNA synthetase)
- SerRS-m (Seryl-tRNA synthetase, mitochondrial)
- Slimp (Seryl-tRNA synthetase-like insect mitochondrial protein)
- ThrRS (Threonyl-tRNA synthetase)
- TrpRS (Tryptophanyl-tRNA synthetase)
- TrpRS-m (Tryptophanyl-tRNA synthetase, mitochondrial)
- TyrRS (Tyrosyl-tRNA synthetase)
- TyrRS-m (Tyrosyl-tRNA synthetase, mitochondrial)
- ValRS (Valyl-tRNA synthetase)
- ValRS-m (Valyl-tRNA synthetase, mitochondrial)
